GO term: mRNA CDS binding
Species: Homo sapiens
Database: Gene Ontology annotations
Description: Binding to an mRNA molecule coding sequence (CDS).
Identifier: GO:1990715
Synonyms: mRNA coding region binding; mRNA coding sequence binding
Parent terms: is a mRNA binding
Aspect: molecular function
Evidence codes: IBA biological aspect of ancestor; IDA direct assay; IEA electronic annotation; ISS sequence or structural similarity

Genes annotated directly (7):
- MIR31 (microRNA 31): enables, IDA (has input APP; part of miRNA-mediated post-transcriptional gene silencing; part of negative regulation of amyloid precursor protein biosynthetic process; occurs in hippocampal formation) PMID:32069773
- MIR485 (microRNA 485): enables, IDA (part of miRNA-mediated post-transcriptional gene silencing; has input BACE1; occurs in kidney cell) PMID:20507594
- PRRC2A (proline rich coiled-coil 2A): enables, ISS; IEA
- PRRC2B (proline rich coiled-coil 2B): enables, ISS
- RBM24 (RNA binding motif protein 24): enables, IDA PMID:29104163
- RBPMS (RNA binding protein, mRNA processing factor): enables, IDA PMID:24860013
- UNK (unk zinc finger): enables, IDA (occurs in bone marrow cell) PMID:25737280; IBA; IEA
